Set: TG(20:0/24:0/20:2n6)
Species: Homo sapiens
Database: Harmonizome dataset HMDB Metabolites of Enzymes
Link: http://www.hmdb.ca/metabolites/HMDB45646
Set type: metabolite
Association: protein-metabolite associations by manual literature curation
Measurement: association by literature curation

Genes (34):
- DGAT2 (diacylglycerol O-acyltransferase 2)
- APOC3 (apolipoprotein C3)
- LIPE (lipase E, hormone sensitive type)
- PNPLA3 (patatin like domain 3, 1-acylglycerol-3-phosphate O-acyltransferase)
- DGAT1 (diacylglycerol O-acyltransferase 1)
- LIPF (lipase F, gastric type)
- PNLIPRP2 (pancreatic lipase related protein 2 (gene/pseudogene))
- CES1 (carboxylesterase 1)
- MOGAT3 (monoacylglycerol O-acyltransferase 3)
- MOGAT2 (monoacylglycerol O-acyltransferase 2)
- CPT1A (carnitine palmitoyltransferase 1A)
- MTTP (microsomal triglyceride transfer protein)
- LIPA (lipase A, lysosomal acid type)
- CD36 (CD36 molecule (CD36 blood group))
- LIPC (lipase C, hepatic type)
- APOE (apolipoprotein E)
- LPL (lipoprotein lipase)
- PNLIPRP1 (pancreatic lipase related protein 1)
- MGLL (monoglyceride lipase)
- APOA5 (apolipoprotein A5)
- P4HB (prolyl 4-hydroxylase subunit beta)
- CPT1B (carnitine palmitoyltransferase 1B)
- MOGAT1 (monoacylglycerol O-acyltransferase 1)
- CEL (carboxyl ester lipase)
- CPT2 (carnitine palmitoyltransferase 2)
- PNPLA4 (patatin like domain 4, phospholipase and triacylglycerol lipase)
- APOA4 (apolipoprotein A4)
- CETP (cholesteryl ester transfer protein)
- APOB (apolipoprotein B)
- PNLIP (pancreatic lipase)
- APOA1 (apolipoprotein A1)
- LIPG (lipase G, endothelial type)
- PLB1 (phospholipase B1)
- SLC27A1 (solute carrier family 27 member 1)
